# Vaccinia virus Ankara 24.6k putative hydrolase.

Organism: Homo sapiens
Source: Enrichr library Virus-Host PPI P-HIPSTer 2020
Set type: human proteins that interact, or are predicted to interact, with a virus or viral protein
Resource: http://phipster.org/

Genes (32):
- CSNK2A1 (casein kinase 2 alpha 1)
- UBD (ubiquitin like modifier D)
- GRB2 (growth factor receptor bound protein 2)
- SQSTM1 (sequestosome 1)
- BAG3 (BAG cochaperone 3)
- ATM (ATM serine/threonine kinase)
- UBC (ubiquitin C)
- APP (amyloid beta precursor protein)
- SRC (SRC proto-oncogene, non-receptor tyrosine kinase)
- NPM1 (nucleophosmin 1)
- YWHAG (tyrosine 3-monooxygenase/tryptophan 5-monooxygenase activation protein gamma)
- MSN (moesin)
- BRCA1 (BRCA1 DNA repair associated)
- SUMO2 (small ubiquitin like modifier 2)
- B2M (beta-2-microglobulin)
- YWHAZ (tyrosine 3-monooxygenase/tryptophan 5-monooxygenase activation protein zeta)
- RAD23B (RAD23 nucleotide excision repair protein B)
- SFN (stratifin)
- STAT3 (signal transducer and activator of transcription 3)
- SUMO1 (small ubiquitin like modifier 1)
- YWHAB (tyrosine 3-monooxygenase/tryptophan 5-monooxygenase activation protein beta)
- STAT1 (signal transducer and activator of transcription 1)
- TRIM28 (tripartite motif containing 28)
- LILRB2 (leukocyte immunoglobulin like receptor B2)
- YWHAH (tyrosine 3-monooxygenase/tryptophan 5-monooxygenase activation protein eta)
- ELAVL1 (ELAV like RNA binding protein 1)
- FN1 (fibronectin 1)
- YWHAE (tyrosine 3-monooxygenase/tryptophan 5-monooxygenase activation protein epsilon)
- PFAS (phosphoribosylformylglycinamidine synthase)
- HSPA5 (heat shock protein family A (Hsp70) member 5)
- EZR (ezrin)
- YWHAQ (tyrosine 3-monooxygenase/tryptophan 5-monooxygenase activation protein theta)
